Transcription factor: ZNF85 (zinc finger protein 85)
Species: Homo sapiens
Database: ChEA3 tissue library, fibroblast
Content: genes co-expressed with the factor in samples of this tissue

Co-expressed genes (300):
ZNF519 ADGRD2 SLFN12L XRCC2 GEMIN6 ZNF43 DNTTIP2 MRPL42 ZNF766 NIBAN3 EFCAB5 CEP43 SH2D3A OCLN MANSC1 RPS6KA5 CCDC30 ZNF850 FAM227A GTF2H2 CHAF1B ZNF566 IKZF3 ZNF788P ZNF829
NMNAT1 PSPN PCDHA4 TCF23 TMEM116 RP11-58E21.1 ZNF670-ZNF695 DDX25 ARL14EP CTC-281F24.3 ZNF587B CCDC122 MAST1 CCDC90B DOCK8-AS1 KCNB1 ZNF107 TYW5 MYLK3 OR7D2 SACK1F ZNF714 ZNF681 PLEKHH1 PTRH2
CENPC DRC8 ACOXL CA5A KIR3DX1 ZNF292 MTRFR ZNF442 LYRM7 MAGEA10 ZNF506 RP11-570L14.1 ARHGAP15 SLC9A4 ARID2 RHBG ZBTB3 SRSF3 ZNF674 EXOSC8 NUP42 ARHGEF39 TRAPPC3L EIF1AD PCDH11X
LILRA2 PRRG4 ZNF93 ZNF835 ZBTB8B GGT6 C3orf70 CMC2 HAMP TMEM145 RP11-307A17.2 POU2AF1 SERPINA10 ATP6V0A2 SIGLEC10 DHODH ACSBG1 FAM221A ANKLE1 ZNF556 PCDHA9 MED31 CLNK NLRP12 CENPK
POLR3K OR7E94P RNFT2 CYP1A2 CFAP221 ACOT11 STEEP1 HTN1 MRPS17P1 SNX5 ABO CNOT7 ADAM32 CCDC24 KLB ZNF562 TPH2 SRL ZFP14 DNAL1 ADGRG2 MCF2L2 SNX29P2 MIS18BP1 RP11-646I6.3
PLEKHD1 SRARP NOTCH4 HES2 CALM2 KCNT1 INO80C ZNF891 ZNF101 EXOSC9 ZNF557 SLC25A41 C2orf81 HSH2D CDC20B SPN RP11-586D19.1 ZNG1A TMEM33 SPIB SUGT1 WDR76 ZNF451 DNAAF1 LINC02210
BRCA2 ANKRD36BP2 SGO1 OPHN1 SRFBP1 OTUD6A REXO1L1P PRPF40A TMEM170A HINFP SLC60A2 EEF1E1 CLDN19 ZCCHC8 FER1L5 INTU GABPB1 GP2 FAXC GREB1 PADI4 ZNF713 EIF4E RANBP17 PCLAF
EPPIN POTEC AP002962.1 SMPD3 TMEM266 SNX18P8 ZNF548 KIN LAIR1 B3GALT1 RPL21P122 CTXN2 DMC1 AMN1 EFCAB12 C5AR1 MTF2 PDE6A L3MBTL4 ZNF738 C5AR2 RP11-809N15.3 ANKRD36 ZNF644 C4BPB
SLC28A2 CEP135 KLRD1 ZFAND6 ICE2 L2HGDH NICN1 CHST6 SPINK9 CD38 CEP78 SPATA6L SNUPN ZNF675 UPB1 HAT1 HELB LRR1 ZNF708 VENTX PAAF1 DACH2 DDX52 NRDE2 TXNL1
SEC22A PCDH11Y TAC4 GTF2A2 FAM161A NOS1 TIGD1 ORC2 SYAP1 PTGES3L SLC51A SPC25 PKD1L2 UNGP1 CTCFL TRIM73 ZBP1 SLC25A21 DNAAF10 PRIM1 OLA1P2 RNF125 CHP2 RP5-1000K24.2 ANKRD44
ZNF200 ATP10B METTL2A CRACR2A AARD RP11-791G16.2 NDUFAF7 ZNF396 GYG2P1 WDR12 CCNE2 ZNF383 CCL22 ASRGL1 ZNF141 TAS2R19 RP11-345J4.5 HELLS MEFV ZNF793 EYS RP11-402J6.3 ZNF430 RP4-725K1.1 KIAA1586
RFC4 CXorf38 PRKCZ NQO2 SCHIP1 TECRL MMS22L SPMIP8 CCDC18 OPRD1 ZNF280D ATP6V0D2 ZNF121 COA1 ZNF500 ZNF257 FTLP4 CEACAM22P SCAND2P GIMAP2 METTL6 KATNBL1 RP4-631H13.6 GMNN SLC24A4
